Organism: Homo sapiens
Source: Enrichr library Rummagene kinases
Set type: gene sets mined from supplementary tables of open-access papers
Resource: https://rummagene.com/

Genes (34):
- CCNB2 (cyclin B2)
- CCND1 (cyclin D1)
- CCND2 (cyclin D2)
- CCND3 (cyclin D3)
- CDK4 (cyclin dependent kinase 4)
- CDKN1C (cyclin dependent kinase inhibitor 1C)
- CDKN2A (cyclin dependent kinase inhibitor 2A)
- CDKN2B (cyclin dependent kinase inhibitor 2B)
- COL1A1 (collagen type I alpha 1 chain)
- DLK1 (delta like non-canonical Notch ligand 1)
- E2F1 (E2F transcription factor 1)
- EGFR (epidermal growth factor receptor)
- EGR1 (early growth response 1)
- ELK1 (ETS transcription factor ELK1)
- ETS2 (ETS proto-oncogene 2, transcription factor)
- FOS (Fos proto-oncogene, AP-1 transcription factor subunit)
- GRB2 (growth factor receptor bound protein 2)
- HSPA5 (heat shock protein family A (Hsp70) member 5)
- JUN (Jun proto-oncogene, AP-1 transcription factor subunit)
- KSR1 (kinase suppressor of ras 1)
- MAP2K1 (mitogen-activated protein kinase kinase 1)
- MAP2K2 (mitogen-activated protein kinase kinase 2)
- MAP2K4 (mitogen-activated protein kinase kinase 4)
- MAP2K5 (mitogen-activated protein kinase kinase 5)
- MAP3K1 (mitogen-activated protein kinase kinase kinase 1)
- MAP3K4 (mitogen-activated protein kinase kinase kinase 4)
- MAP4K1 (mitogen-activated protein kinase kinase kinase kinase 1)
- MAPK1 (mitogen-activated protein kinase 1)
- MAPK11 (mitogen-activated protein kinase 11)
- MAPK13 (mitogen-activated protein kinase 13)
- MAPK3 (mitogen-activated protein kinase 3)
- MAPK7 (mitogen-activated protein kinase 7)
- MAX (MYC associated transcriptional regulator X)
- RAC1 (Rac family small GTPase 1)

Gene set: PMC3474284-JST2012-204236.pdf-0-ARAF ARAF
Study: PMC3474284
